Transcription factor: ZNF675 (zinc finger protein 675)
Species: Homo sapiens
Database: ChEA3 tissue library, endocrine glands
Content: genes co-expressed with the factor in samples of this tissue

Co-expressed genes (300):
ZNF529, SLC36A2, GOLGA8R, AC016712.1, ZNF93, ZNF286A, DNAL1, CYB5R5, RP11-648O15.1, RPL21P134, GSTO2, RPSAP54, PRKN, SMYD4, RP11-486A14.1, RPSAP44, RP11-52B19.10, PCBD2, KCNN1, FBXO43, ZNF43, CLLU1, ALG14, AKR1B15, CHRNB4,
IARS2P1, ZNF562, CNOT10, RTKN2, QRSL1, YBX1P10, FTH1P21, DNAI7, SLC27A5, YWHAQP5, ZNF665, PFN1P1, RBM28, ZKSCAN3, ZNF547, ZNF280C, FAM47E, CHP2, ZNF90, RPS14P8, LRRC37A, TMC1, SEPTIN7P2, RP11-100N21.1, MTO1,
CALM2P2, TCEA1P2, ZNF785, PRDM15, RP11-252A24.2, GTF2IP13, C1orf167, CIAO3, SPATA21, ARSG, QTRT2, ZNF347, INO80C, BCAS4, WDR17, TIRAP, RP11-887P2.3, GFAP, ZNF667, RP11-849H4.2, AAMDC, STRADB, FGD4, SALL4, FTH1P5,
SYT15, SLCO1A2, ZNF829, EEF1A1P14, ZSCAN12, ACSM2A, UBXN2A, SANBR, C16orf95, RP11-291L22.9, TWIST1, TBC1D32, MEFV, GSTT4, SCAPER, SCART1, RP11-599B13.6, RP11-568K15.1, PIPOX, PRR4, UQCRHL, CACNG8, G6PC1, RD3, C3orf70,
GPLD1, CICP27, CEP135, PRDX2P1, IZUMO2, DDX55, LIPC, ATP10B, FBXO36, BOLA2B, NMNAT1, SLX1B, SLC6A16, TMEM170A, CMC2, CSPG4P12, RHNO1, CELF5, ZNF483, DNAH14, CCDC197, KLRD1, LRMDA, DDX25, BOLA2,
TRIM52, PRDX2, FAM184B, AHI1, EIF1AY, SLC25A51, RP11-176H8.1, ZNF91, VDAC1P8, P2RX7, UQCRFS1P1, ZNF493, PANO1, ZNF70, CLEC1A, RP11-34P1.1, ZNF429, CPS1, FADS6, HMBOX1, ZUP1, CHST5, C14orf39, HSPE1P8, POLR2G,
RP11-297L17.6, WDR83OS, SLC4A8, SLC25A26, HSP90AA2P, CNEP1R1, ARHGAP28, RAD52, TMEM11, LLNLF-176F2.1, AC243587.1, HMGN2P5, ATCAY, FTH1P16, CEP76, BANP, RP11-96C23.11, RP4-706A16.3, PSMD10P2, TRIM73, MITD1, RPS6KL1, IRAG1, RP11-430H12.2, ZNF417,
CELP, TUBD1, CC2D2A, LRRTM2, RP11-366M4.15, LRRC74B, RADX, AC002075.4, ZNF790, PAM16, IGSF6, CTD-2561J22.1, RP11-126O22.1, RP11-344N17.12, ZNF971P, HNRNPA1P42, CTD-2575K13.6, HSPA12A, RP11-646I6.3, IRGQ, YBX1P6, ZNF506, GRK3, FBXW8, STX2,
C15orf40, SLC25A18, RASGRP3, SLC6A11, DNAI4, ATP6V0CP3, ZNF614, MRPS11, KATNAL2, CYP3A5, RP11-478C6.1, BTG3, RBMY2FP, DNAJC5B, BAHD1, RP11-175B9.2, F2RL3, RP11-34P13.16, DMAC2L, IQCC, TERB1, TRIM59, AP003068.18, BAZ2B, MPV17L,
CEP89, PAGE2B, ZMYND8, AC019109.1, MTHFD2L, AQP6, RIPPLY3, AC008132.13, EIF5AL1, ZNF813, CCL22, GATAD1, HSH2D, KIF27, RP11-226E21.4, TOGARAM2, CCDC122, MGST3, ELOC, REEP1, ZC2HC1C, ZBTB25, CASTOR3P, EBPL, KLHL35,
C12orf60, CRX, ZNF442, KIN, ARHGEF9, OR51E2, FBXO4, MIA2, ZNF608, DACT3, DISP3, CACNB2, TCEANC2, ICOSLG, PLCXD1, FAH, FHIT, ETFBKMT, CDH26, EPPIN, HERC4, RPSAP69, PPARGC1B, PIGH, ARID4B,
NPIPB4, ZC3H11D, RP11-144L1.8, ZNF555, SGO1, RP11-108M9.5, ZNF587, LRRC74BNL, MTND1P10, SLC24A4, SSUH2, LRRC37A9P, RPL17-C18orf32, TPTE2P6, ADH4, SCRG1, LINC03042, RP11-484L7.2, SENP7, ZNF808, TRIM72, PCDHB13, ARL10, RP11-624J6.2, UBIAD1
